severe neonatal-onset encephalopathy with microcephaly
Homo sapiens, GenCC gene-disease validity submissions

Identifier: MONDO:0010397

Genes (1):
- MECP2 (methyl-CpG binding protein 2): supportive (x-linked, Orphanet) PMID:18477000 PMID:20301670; definitive (x-linked, G2P) PMID:10986043 PMID:11007980
